C21orf2
Homo sapiens, miEAA, miRTarBase mature

microRNAs (12):
- hsa-miR-3688-5p
- hsa-miR-3940-3p
- hsa-miR-4474-3p
- hsa-miR-4642
- hsa-miR-4763-5p
- hsa-miR-5196-3p
- hsa-miR-6072
- hsa-miR-6804-3p
- hsa-miR-6890-3p
- hsa-miR-6891-3p
- hsa-miR-7108-5p
- hsa-miR-891a-3p
